Disease: Chronic cervicitis
Species: Homo sapiens
Database: DisGeNET, all sources
UMLS: C0269062
Class: Disease or Syndrome

Score below 0.1, mostly text-mined (7):
- ANGPT2 (angiopoietin 2)
- BCL2 (BCL2 apoptosis regulator)
- VPS51 (VPS51 subunit of GARP complex)
- CEBPA (CCAAT enhancer binding protein alpha)
- MAP3K3 (mitogen-activated protein kinase kinase kinase 3)
- TEK (TEK receptor tyrosine kinase)
- RIPK4 (receptor interacting serine/threonine kinase 4)
